CagA Phosphorylation Independent Signaling
Homo sapiens, Enrichr library Elsevier Pathway Collection

Set type: genes taking part in a curated pathway
Resource: http://www.transgene.ru/disease-pathways/

Genes (44):
JAM2, PARD3, PLCG1, ITGB1, GRB2, CagI, SRC, S100A8, IKBKB, CDH1, RIPK2, CRK, CagF, CTNND1, ITGA5, CagT, CARD9, IKBKG, PATJ, MARK1, NFKBIA, PTK2, CagL, BCAR1, TJP1,
RAPGEF1, CGN, CARD6, CXCL8, IQGAP1, CagY, NOD1, CXCL1, F11R, MARK2, MAP3K7, CDC42, RAC1, RAP1A, TRIP6, CHUK, TJP3, JAM3, MET
